Congenital heart disease
Homo sapiens, miEAA, MNDR precursor

microRNAs (528):
hsa-mir-523, hsa-mir-18b, hsa-mir-518a-2, hsa-mir-135b, hsa-mir-509-3, hsa-mir-1285-1, hsa-mir-550b-1, hsa-mir-1303, hsa-mir-411, hsa-mir-1293, hsa-mir-1299, hsa-mir-296, hsa-mir-1302-4, hsa-mir-663b, hsa-mir-29b-2, hsa-let-7d, hsa-mir-25, hsa-mir-490, hsa-mir-320c-2, hsa-mir-610, hsa-mir-608, hsa-mir-208a, hsa-mir-320d-2, hsa-mir-668, hsa-mir-186,
hsa-mir-183, hsa-mir-374a, hsa-mir-520f, hsa-mir-338, hsa-mir-501, hsa-mir-1249, hsa-mir-211, hsa-mir-1245b, hsa-mir-539, hsa-mir-550a-1, hsa-mir-1228, hsa-mir-124-1, hsa-mir-92a-2, hsa-mir-520a, hsa-mir-514a-1, hsa-mir-383, hsa-mir-521-2, hsa-mir-92b, hsa-mir-617, hsa-mir-181a-2, hsa-mir-182, hsa-mir-551a, hsa-mir-671, hsa-mir-129-2, hsa-mir-146a,
hsa-mir-147a, hsa-mir-552, hsa-mir-574, hsa-mir-1246, hsa-mir-1302-7, hsa-mir-603, hsa-mir-138-1, hsa-mir-548a-1, hsa-mir-885, hsa-mir-330, hsa-mir-103b-2, hsa-mir-4306, hsa-mir-3196, hsa-mir-1207, hsa-mir-526a-2, hsa-mir-194-2, hsa-mir-449c, hsa-mir-181b-2, hsa-mir-4257, hsa-mir-21, hsa-mir-1266, hsa-mir-550a-3, hsa-mir-192, hsa-mir-711, hsa-mir-200c,
hsa-mir-520e, hsa-mir-337, hsa-mir-7-2, hsa-mir-301b, hsa-mir-26a-2, hsa-let-7a-1, hsa-mir-432, hsa-mir-548d-1, hsa-mir-124-3, hsa-mir-488, hsa-mir-10a, hsa-mir-655, hsa-mir-140, hsa-mir-941-1, hsa-mir-378g, hsa-mir-378b, hsa-mir-498, hsa-mir-124-2, hsa-mir-493, hsa-mir-150, hsa-mir-3151, hsa-mir-421, hsa-mir-9-2, hsa-mir-633, hsa-mir-154,
hsa-mir-584, hsa-mir-33b, hsa-mir-1322, hsa-mir-520g, hsa-mir-378h, hsa-mir-199b, hsa-mir-1323, hsa-mir-218-2, hsa-mir-3179-1, hsa-mir-135a-2, hsa-mir-451b, hsa-mir-942, hsa-mir-297, hsa-mir-188, hsa-mir-658, hsa-mir-642a, hsa-mir-190b, hsa-mir-101-1, hsa-mir-224, hsa-mir-217, hsa-mir-145, hsa-mir-138-2, hsa-mir-147b, hsa-mir-494, hsa-mir-590,
hsa-mir-1260a, hsa-mir-449a, hsa-mir-483, hsa-mir-370, hsa-mir-521-1, hsa-mir-302d, hsa-mir-30a, hsa-mir-1233-1, hsa-mir-452, hsa-mir-508, hsa-mir-1302-3, hsa-mir-144, hsa-mir-504, hsa-mir-500b, hsa-mir-339, hsa-mir-661, hsa-mir-325, hsa-mir-630, hsa-mir-499a, hsa-mir-1915, hsa-mir-222, hsa-mir-384, hsa-mir-125b-1, hsa-mir-423, hsa-mir-487b,
hsa-mir-512-1, hsa-mir-646, hsa-mir-660, hsa-mir-367, hsa-mir-155, hsa-mir-642b, hsa-mir-195, hsa-mir-335, hsa-mir-103a-2, hsa-let-7g, hsa-mir-548a-3, hsa-mir-26a-1, hsa-mir-374b, hsa-mir-517c, hsa-mir-510, hsa-mir-99b, hsa-mir-32, hsa-mir-744, hsa-mir-515-2, hsa-mir-146b, hsa-mir-526a-1, hsa-mir-1181, hsa-mir-152, hsa-mir-675, hsa-mir-9-3,
hsa-mir-599, hsa-mir-30c-2, hsa-mir-429, hsa-mir-518e, hsa-mir-598, hsa-mir-34c, hsa-mir-372, hsa-mir-197, hsa-mir-149, hsa-let-7i, hsa-mir-512-2, hsa-mir-532, hsa-mir-1297, hsa-mir-638, hsa-mir-513a-2, hsa-mir-1305, hsa-mir-455, hsa-mir-122, hsa-let-7c, hsa-mir-10b, hsa-mir-200a, hsa-mir-28, hsa-mir-132, hsa-mir-320a, hsa-mir-624,
hsa-mir-378d-2, hsa-mir-1231, hsa-mir-210, hsa-mir-7-3, hsa-mir-622, hsa-mir-194-1, hsa-mir-659, hsa-mir-595, hsa-mir-323a, hsa-mir-516a-1, hsa-mir-371a, hsa-mir-517a, hsa-mir-365b, hsa-mir-497, hsa-mir-324, hsa-mir-410, hsa-mir-548c, hsa-mir-514a-3, hsa-mir-129-1, hsa-mir-503, hsa-mir-128-1, hsa-let-7f-1, hsa-mir-1285-2, hsa-mir-326, hsa-mir-302e,
hsa-mir-941-3, hsa-mir-636, hsa-mir-592, hsa-mir-134, hsa-mir-153-2, hsa-mir-519d, hsa-mir-15b, hsa-mir-22, hsa-mir-433, hsa-mir-363, hsa-mir-216b, hsa-mir-320b-1, hsa-mir-513c, hsa-mir-345, hsa-mir-143, hsa-mir-130b, hsa-mir-342, hsa-mir-133b, hsa-mir-1-2, hsa-mir-577, hsa-mir-193a, hsa-mir-92a-1, hsa-mir-489, hsa-mir-564, hsa-mir-361,
hsa-mir-331, hsa-mir-758, hsa-mir-1258, hsa-mir-223, hsa-mir-571, hsa-mir-454, hsa-mir-376a-2, hsa-mir-922, hsa-mir-1229, hsa-mir-23a, hsa-mir-381, hsa-mir-485, hsa-mir-612, hsa-mir-206, hsa-mir-323b, hsa-mir-320c-1, hsa-mir-369, hsa-mir-1909, hsa-mir-320d-1, hsa-mir-516b-2, hsa-mir-3130-1, hsa-mir-424, hsa-mir-650, hsa-mir-526b, hsa-mir-422a,
hsa-mir-601, hsa-mir-200b, hsa-mir-499b, hsa-mir-2861, hsa-mir-199a-2, hsa-mir-100, hsa-mir-93, hsa-let-7a-2, hsa-mir-602, hsa-mir-135a-1, hsa-mir-204, hsa-mir-212, hsa-mir-520h, hsa-mir-31, hsa-mir-625, hsa-mir-583, hsa-mir-502, hsa-mir-126, hsa-mir-125a, hsa-mir-378d-1, hsa-mir-199a-1, hsa-mir-938, hsa-mir-24-1, hsa-mir-506, hsa-mir-136,
hsa-mir-16-1, hsa-mir-7-1, hsa-mir-542, hsa-mir-3148, hsa-mir-1256, hsa-mir-640, hsa-mir-377, hsa-mir-107, hsa-mir-519a-2, hsa-mir-101-2, hsa-mir-373, hsa-mir-760, hsa-mir-570, hsa-mir-1296, hsa-mir-298, hsa-mir-628, hsa-mir-382, hsa-mir-128-2, hsa-mir-652, hsa-mir-302b, hsa-mir-98, hsa-mir-663a, hsa-mir-516b-1, hsa-mir-34b, hsa-mir-193b,
hsa-let-7b, hsa-mir-3940, hsa-mir-1471, hsa-mir-181b-1, hsa-mir-190a, hsa-mir-19a, hsa-mir-647, hsa-mir-518b, hsa-mir-527, hsa-let-7f-2, hsa-mir-941-4, hsa-mir-1275, hsa-mir-557, hsa-mir-491, hsa-mir-302c, hsa-mir-1302-8, hsa-mir-615, hsa-mir-151a, hsa-mir-569, hsa-mir-23b, hsa-mir-1827, hsa-mir-708, hsa-mir-1234, hsa-mir-2110, hsa-mir-567,
hsa-mir-492, hsa-let-7e, hsa-mir-450a-1, hsa-mir-873, hsa-mir-346, hsa-mir-525, hsa-mir-27b, hsa-mir-216a, hsa-mir-518c, hsa-mir-378f, hsa-mir-1271, hsa-mir-103b-1, hsa-mir-425, hsa-mir-548a-2, hsa-mir-329-1, hsa-mir-26b, hsa-mir-185, hsa-mir-648, hsa-mir-17, hsa-mir-103a-1, hsa-mir-561, hsa-mir-449b, hsa-mir-1233-2, hsa-mir-591, hsa-mir-33a,
hsa-mir-1-1, hsa-mir-605, hsa-mir-376b, hsa-mir-19b-1, hsa-mir-202, hsa-mir-19b-2, hsa-mir-3179-3, hsa-mir-137, hsa-mir-1179, hsa-mir-365a, hsa-mir-1202, hsa-mir-376c, hsa-mir-196a-2, hsa-mir-1302-2, hsa-mir-30e, hsa-let-7a-3, hsa-mir-548d-2, hsa-mir-9-1, hsa-mir-320e, hsa-mir-184, hsa-mir-320b-2, hsa-mir-30c-1, hsa-mir-1469, hsa-mir-1245a, hsa-mir-376a-1,
hsa-mir-205, hsa-mir-16-2, hsa-mir-196a-1, hsa-mir-133a-2, hsa-mir-141, hsa-mir-514a-2, hsa-mir-520d, hsa-mir-1301, hsa-mir-302f, hsa-mir-522, hsa-mir-99a, hsa-mir-20b, hsa-mir-106b, hsa-mir-518a-1, hsa-mir-221, hsa-mir-450b, hsa-mir-181c, hsa-mir-30d, hsa-mir-151b, hsa-mir-513a-1, hsa-mir-621, hsa-mir-96, hsa-mir-524, hsa-mir-3130-2, hsa-mir-18a,
hsa-mir-1286, hsa-mir-1302-1, hsa-mir-484, hsa-mir-448, hsa-mir-208b, hsa-mir-520c, hsa-mir-301a, hsa-mir-409, hsa-mir-513b, hsa-mir-767, hsa-mir-198, hsa-mir-3186, hsa-mir-766, hsa-mir-378i, hsa-mir-500a, hsa-mir-181a-1, hsa-mir-378a, hsa-mir-515-1, hsa-mir-130a, hsa-mir-637, hsa-mir-632, hsa-mir-329-2, hsa-mir-328, hsa-mir-95, hsa-mir-15a,
hsa-mir-133a-1, hsa-mir-29b-1, hsa-mir-550a-2, hsa-mir-933, hsa-mir-874, hsa-mir-616, hsa-mir-302a, hsa-mir-520b, hsa-mir-572, hsa-mir-106a, hsa-mir-1302-5, hsa-mir-215, hsa-mir-125b-2, hsa-mir-596, hsa-mir-378e, hsa-mir-299, hsa-mir-20a, hsa-mir-375, hsa-mir-148b, hsa-mir-495, hsa-mir-614, hsa-mir-340, hsa-mir-718, hsa-mir-3179-2, hsa-mir-548b,
hsa-mir-593, hsa-mir-362, hsa-mir-1224, hsa-mir-1290, hsa-mir-516a-2, hsa-mir-1227, hsa-mir-451a, hsa-mir-181d, hsa-mir-153-1, hsa-mir-944, hsa-mir-509-1, hsa-mir-218-1, hsa-mir-27a, hsa-mir-519e, hsa-mir-1183, hsa-mir-1273c, hsa-mir-550b-2, hsa-mir-24-2, hsa-mir-127, hsa-mir-34a, hsa-mir-518f, hsa-mir-187, hsa-mir-509-2, hsa-mir-105-1, hsa-mir-214,
hsa-mir-657, hsa-mir-29a, hsa-mir-139, hsa-mir-29c, hsa-mir-431, hsa-mir-379, hsa-mir-378c, hsa-mir-519b, hsa-mir-575, hsa-mir-544b, hsa-mir-148a, hsa-mir-544a, hsa-mir-487a, hsa-mir-450a-2, hsa-mir-30b, hsa-mir-300, hsa-mir-105-2, hsa-mir-1302-6, hsa-mir-765, hsa-mir-519a-1, hsa-mir-519c, hsa-mir-142, hsa-mir-507, hsa-mir-196b, hsa-mir-2355,
hsa-mir-191, hsa-mir-629, hsa-mir-505
